Gene list: PMC9899888-DataSheet 1.csv--DR-Down DN-Down
Species: Homo sapiens
Database: Enrichr library Rummagene signatures
Study: PMC9899888
Set type: gene sets mined from supplementary tables of open-access papers
Resource: https://rummagene.com/

Labelled down (17):
- MLX (MAX dimerization protein MLX)
- HIPK2 (homeodomain interacting protein kinase 2)
- GOLIM4 (golgi integral membrane protein 4)
- ALDH5A1 (aldehyde dehydrogenase 5 family member A1)
- CBX2 (chromobox 2)
- SPACA9 (sperm acrosome associated 9)
- NR2F6 (nuclear receptor subfamily 2 group F member 6)
- DDN (dendrin)
- CIITA (class II major histocompatibility complex transactivator)
- NAAA (N-acylethanolamine acid amidase)
- TUBB4A (tubulin beta 4A class IVa)
- WWOX (WW domain containing oxidoreductase)
- ICOSLG (inducible T cell costimulator ligand)
- PTPRO (protein tyrosine phosphatase receptor type O)
- GPATCH4 (G-patch domain containing 4 (gene/pseudogene))
- ZNF358 (zinc finger protein 358)
- PDK2 (pyruvate dehydrogenase kinase 2)
